Phenotype: fan-shaped body
Species: Drosophila melanogaster
Database: FlyBase phenotype annotations (phenotypic class, or the anatomical structure affected)
Description: The largest synaptic neuropil domain of the adult central complex, located posterior to the ellipsoid body and anterior to the protocerebral bridge (Hanesch et al., 1989; Wolff et al., 2015). The fan-shaped body is composed of a rough 2-dimensional grid of layers and columns (Hanesch et al., 1989; Wolff et al., 2015; Hulse et al., 2021). Eight horizontal layers, numbered bottom to top, form a fan shape and can be divided into vertical columns (sometimes called staves, slices or segments) (Ito et al., 2014; Wolff et al., 2015). An additional, much narrower, 9th layer, which lacks a columnar organization, sits dorsal to layer 8 (Wolff et al., 2015). The number of columns varies for different neuronal types (Scheffer et al., 2020).
Identifier: FBbt:00003679
Synonyms: fan shaped body; FB; fb
Parent terms: is a synaptic neuropil domain; part of central body
Child terms with annotated genes: adult dorsal fan-shaped body (2)

Genes whose perturbation gives this phenotype (13):
- ccb (central complex broad): ccb<ks145> PMID:8478679
- cex (central complex): cex<KS181> PMID:8478679
- dare (defective in the avoidance of repellents): dare<5> PMID:10498693; dare<34> PMID:10498693; dare<4> PMID:10498693
- drl (derailed): drl<R343> PMID:9767102; drl<2> PMID:9858681; drl<2> PMID:9767102; 3 more
- ebo (ellipsoid body open): ebo<1041> PMID:18161592; ebo<1041> PMID:8790424; ebo<ebo-KS263> PMID:18161592; 2 more
- ey (eyeless): ey<JD> PMID:11153010; ey<D1Da> PMID:11153010
- inc (insomniac): inc<f00285> PMID:38498719
- nob (no bridge): nob<KS49> PMID:1460532
- Nrg (Neuroglian): Nrg<849> PMID:8790424; Nrg<849> PMID:10623902; Nrg<892> PMID:8790424
- PlexB (Plexin B): PlexB<KG00878> PMID:31564592
- Ptpmeg (Protein tyrosine phosphatase Meg): scc<P> PMID:10623899
- Ten-a (Tenascin accessory): Ten-a<cbd-KS171> PMID:8478679; Ten-a<cbd-KS171> PMID:23437330; Ten-a<cbd-2254> PMID:23437330; 6 more
- TfAP-2 (Transcription factor AP-2): TfAP-2<19> PMID:11262226

Further genes annotated to more specific terms (2):
sni brp
